mitochondrial tRNA thio-modification
Danio rerio, Gene Ontology annotations

The addition a sulfur atom to a nucleotide in a mitochondrial tRNA molecule.

Identifier: GO:0070903
Parent terms: is a tRNA thio-modification; is a mitochondrial tRNA modification
Child terms with annotated genes: mitochondrial tRNA wobble position uridine thiolation (1)
Aspect: biological process
Evidence codes: IMP mutant phenotype

Genes annotated directly (1):
- trmu (tRNA 5-methylaminomethyl-2-thiouridylate methyltransferase): acts upstream of or within, IMP (occurs in mitochondrion) PMID:30137487
